# patterned macular dystrophy 2

Organism: Homo sapiens
Source: Alliance of Genome Resources disease annotations
Evidence codes: IAGP association of genotype and phenotype; IEA electronic annotation

A patterned macular dystrophy characterized by bilateral accumulation of pigmented or yellowish material at the level of the retinal pigment epithelium in lesions that resemble the wings of a butterfly that has material basis in heterozygous mutation in the CTNNA1 gene on chromosome 5q31.

Associated genes (1):
- CTNNA1 (catenin alpha 1): implicated, IAGP | implicated via orthology, IEA based on Ctnna1 (Mmu)

Identifier: DOID:0060864
Synonyms: butterfly-shaped pigmentary macular dystrophy 2; butterfly-shaped pigmentary maculary dystrophy 2; MDPT2
Parent terms: is a patterned macular dystrophy
